microRNA set: chr17 59137758 59151221
Species: Homo sapiens
Database: miEAA, miRBase Cluster precursor

microRNAs (2):
- hsa-mir-301a
- hsa-mir-454
